PHLPP1
Homo sapiens, Harmonizome dataset DEPOD Substrates of Phosphatases

PH domain and leucine rich repeat protein phosphatase 1. This gene encodes a member of the serine/threonine phosphatase family. The encoded protein promotes apoptosis by dephosphorylating and inactivating the serine/threonine kinase Akt, and functions as a tumor suppressor in multiple types of cancer. Increased expression of this gene may also play a role in obesity and type 2 diabetes by interfering with Akt-mediated insulin signaling. [provided by RefSeq, Dec 2011] (NCBI Entrez Gene Database, 23239)

Link: http://www.koehn.embl.de/depod/showp.php?gene=PHLPP1
Set type: phosphatase
Association: substrate-phosphatase associations from curation of literature and protein informatics databases
Measurement: association by data aggregation

Genes (6):
- AKT1 (AKT serine/threonine kinase 1)
- AKT2 (AKT serine/threonine kinase 2)
- AKT3 (AKT serine/threonine kinase 3)
- PRKCA (protein kinase C alpha)
- PRKCB (protein kinase C beta)
- STK4 (serine/threonine kinase 4)
